Set: TG(22:1(13Z)/20:3n6/20:4(8Z,11Z,14Z,17Z))
Species: Homo sapiens
Database: Harmonizome dataset HMDB Metabolites of Enzymes
Link: http://www.hmdb.ca/metabolites/HMDB51726
Set type: metabolite
Association: protein-metabolite associations by manual literature curation
Measurement: association by literature curation

Genes (34):
- APOB (apolipoprotein B)
- LIPA (lipase A, lysosomal acid type)
- APOC3 (apolipoprotein C3)
- DGAT2 (diacylglycerol O-acyltransferase 2)
- MOGAT1 (monoacylglycerol O-acyltransferase 1)
- LIPE (lipase E, hormone sensitive type)
- LIPG (lipase G, endothelial type)
- APOA5 (apolipoprotein A5)
- PNLIPRP1 (pancreatic lipase related protein 1)
- APOA4 (apolipoprotein A4)
- CES1 (carboxylesterase 1)
- SLC27A1 (solute carrier family 27 member 1)
- MOGAT3 (monoacylglycerol O-acyltransferase 3)
- APOE (apolipoprotein E)
- PNLIP (pancreatic lipase)
- LIPC (lipase C, hepatic type)
- CD36 (CD36 molecule (CD36 blood group))
- MOGAT2 (monoacylglycerol O-acyltransferase 2)
- CEL (carboxyl ester lipase)
- P4HB (prolyl 4-hydroxylase subunit beta)
- CETP (cholesteryl ester transfer protein)
- CPT2 (carnitine palmitoyltransferase 2)
- PLB1 (phospholipase B1)
- MTTP (microsomal triglyceride transfer protein)
- PNPLA3 (patatin like domain 3, 1-acylglycerol-3-phosphate O-acyltransferase)
- CPT1A (carnitine palmitoyltransferase 1A)
- PNLIPRP2 (pancreatic lipase related protein 2 (gene/pseudogene))
- APOA1 (apolipoprotein A1)
- LPL (lipoprotein lipase)
- MGLL (monoglyceride lipase)
- DGAT1 (diacylglycerol O-acyltransferase 1)
- PNPLA4 (patatin like domain 4, phospholipase and triacylglycerol lipase)
- CPT1B (carnitine palmitoyltransferase 1B)
- LIPF (lipase F, gastric type)
